GO term: blood vessel morphogenesis
Species: Macaca mulatta
Database: Gene Ontology annotations
Description: The process in which the anatomical structures of blood vessels are generated and organized. The blood vessel is the vasculature carrying blood.
Identifier: GO:0048514
Parent terms: is a tube morphogenesis; part of blood vessel development
Child terms with annotated genes: angiogenesis (153); vasculogenesis (25); artery morphogenesis (37); venous blood vessel morphogenesis (5); coronary vasculature morphogenesis (5); retinal blood vessel morphogenesis (4); glomerulus vasculature morphogenesis (5); blood vessel lumenization (2)
Aspect: biological process
Evidence codes: IBA biological aspect of ancestor; IEA electronic annotation

Genes annotated directly (1):
- EFNB2 (ephrin B2): involved in, IBA; IEA

Genes annotated directly: involved in, IEA (12):
SYK, SERPINF2, THBS1, GDF2, COL4A1, FLT4, TGFBR2, LOX, RASA1, FOXN1, EPHB4, CYP1B1

Further genes annotated to more specific terms (189):
ROBO4, FZD4, VEGFC, DLL1, BCAM, NUCLEOLIN, EDN1, TEK, PIK3R3, BMPR1A, SFRP2, NOX1, SRF, ADTRP, EPAS1, PROX1, SERPINE1, SLIT2, HEY1, HOXA3, GPLD1, MMRN2, S1PR1, YWHAZ, SCG2,
MINAR2, PANK2, TGFB2, MED1, RSPO3, LRP5, PLXND1, VEGFB, CRIPTO, TBX4, MIA3, DLL4, CLEC14A, PDGFA, SIRT1, TGFBI, AMOTL1, EHD4, GPR15, SLC31A1, FOXF1, PARVA, FOLR1, NR4A1, TGFB1,
BMPR2, SAT1, MYH9, ADM, FGFR2, ANGPT1, RNF213, HEY2, A0A5F7ZUN3, HOXB13, AKT1, THY1, PDCL3, EDN2, IL18, PKNOX1, PDGFRA, PKD2, JAM3, CFC1, BMPER, HOXA7, ESM1, SMAD7, TBX2,
NPR2, RECK, MYLK, NRP2, EDNRA, VEGFA, EGF, ITGA5, PDGFRB, TBX20, APLNR, JAG1, RBPJ, HES1, NOTCH2, GREM1, C1GALT1, ITGAV, ITGA2B, TFAP2B, ANXA2, LEPR, EPHB1, NAXE, F7HJH1,
EGR3, ADGRG1, RORA, PRCP, COL18A1, STRA6, SEMA3E, PTK2B, E2F7, AMOT, PTPRB, MEIS3, SOX4, CALCRL, EPHB2, EMCN, EFEMP2, HPGD, NOTCH1, ITGB8, CD93, PAXIP1, HOXA1, OTULIN, SPRED1,
ANGPTL3, FOXH1, VEGFD, KDR, LOXL2, EPHA2, ACKR3, TGFBR1, CHRD, NRCAM, NRP1, ENG, ITGB1, SOX18, JMJD6, IGFBP7, GATA2, GNAI2, CUL7, A0A5F7ZAL9, NRARP, ANG, GJA5, GAB1, MEIS1,
HPSE, BLOC1S6, RAMP2, TMEM201, EPGN, CD34, NPPC, HAS2, ACVRL1, SOX17, RAMP1, FLT1, FBN1, CDH13, CCN3, ADGRA2, MCAM, LDLR, NDNF, PGF, APOLD1, LRP2, CDH5, EPHB3, NOG,
GLMN, ROBO1, MICALL1, ANGPT2, EIF2AK3, EGFL7, PROK2, CCM2, LEP, ADM2, ITGB3, BMP4, TCF21, E2F8
